# MHH-NB-11

Organism: Homo sapiens
Source: Harmonizome dataset Klijn et al., Nat. Biotechnol., 2015 Cell Line Gene Expression Profiles
Set type: cell line
Association: gene-cell line associations by differential expression of gene across cell lines
Measurement: gene expression by RNA-seq

High expression (1628):
TTC8, CELF5, APC2, DOK4, PPP1R13B, NACAD, MAGI3, MEX3D, HNRNPDL, NEK1, MKI67, GRK3, C1orf21, KIF26B, NBEA, CBARP, ASTN2, NT5DC2, EML5, FAM167A, DPYSL2, TUBB, MAPK8, ADAM22, DQX1,
AKAP11, CEP44, KCNRG, MUM1, UNC5B, COLQ, TRIM46, RAD54L, TSTD2, HNRNPU, FAM222A, LDHAL6A, CIRBP, NCAPH, XRCC5, MEIS2, ZNF618, DRC8, SYT11, RGS5, PHOX2A, DCHS1, XPR1, BSN, ARVCF,
BEND3P3, HMBOX1, MIR4746, KCNIP4, CRACD, PRCC, SETMAR, WDR47, KLF7, MASTL, UNK, DNA2, CEP131, CLASP1, SLC4A8, PSD, HNRNPA3, KIF15, SMAD9, B4GALT2, NR2C2, ZNF358, COLEC11, ARHGDIA, PLCD4,
LOC731605, CLASP2, SVBP, TMOD1, SCMH1, MAML3, DCAF7, ALMS1, ZMIZ1, CHAF1A, ZNF445, MACROH2A2, AGTPBP1, FBXO24, KIF21A, BCLAF1, PALM, DOT1L, SUGT1P3, ACE, FUS, KCNH4, TBCD, GATA2, ZC2HC1A,
EXTL2, LRRC74BNL, JPH4, KIF3C, DNMT3A, KLHL13, SOX12, MLLT11, NASP, MIR4737, GNG3, CELF3, TOE1, PASK, NOTCH4, HMGA1P8, RWDD3, CEP68, LRRC49, SF3A2, CDC7, ZFHX3, KBTBD6, CHRNA3, ZNF286B,
RNF157, PACRGL, MAP2, MATCAP1, SAMD1, DTL, ZBTB12, FKBP1B, PARGP1, CDK3, TTC31, CCAR2, MORN4, TMEM240, GNAO1, FOXO3B, MCRIP1, GPRASP1, BRIP1, CUEDC2, KIF11, MBD3, SAMD14, RNF157-AS1, TUBB3,
KIF5A, ZYG11B, SRSF2, UNC79, MEX3A, TMEM237, ZNF629, KIF2C, GAREM2, NUF2, CALM2, DAZAP1, KIAA1549, ZNF555, PDZD4, SMIM45, PCGF1, PHTF1, ESPL1, CBX1, PLEKHO1, DACT3, FLJ44635, PNMA2, EIF4EBP2,
GRIN1, WDR82, MEX3B, FBXO8, CENPF, MAGI2, NNAT, SPINDOC, PIANP, TUBA1B, STK25, GRIN3A, VASH1, ZSCAN2, CROCCP3, SP2, DDAH1, STMN3, KLHL23, ZNF33B, POPDC2, CLPB, PLCG1, TMEM169, TTL,
RHOU, IKZF4, NYAP1, MTMR9, MCM10, KCTD17, PHOSPHO2-KLHL23, ARL3, GARNL3, EXO1, DOCK7, TEN1-CDK3, PCOLCE, ABI2, TNRC6C, FAM219A, RUFY2, ASIC3, DLG2, IL11RA, ACVR2B, ACTR1A, MAPK8IP1, ZNF669, PRSS12,
NKAIN1, RBFOX2, FIZ1, ATL1, TPTE2P5, MTCL3, NCS1, ICA1L, STX2, WDR6, ZFPM1, PTBP1, PRMT6, TRIM13, ZNF124, ZFTA, NCOA5, LRRC8B, LOC100130548, PANK1, FUBP1, IP6K1, TUBA1A, EHMT2, MTCL2,
ZCCHC14, EBF4, MAP3K3, BEGAIN, RALGDS, CERK, ZNF25, CCDC40, TIA1, SCHIP1, DIS3L2, CYB561, MAP3K1, RAD54L2, ZNF713, IQCJ-SCHIP1, KLHDC8B, BORCS7-ASMT, HACE1, KIDINS220, LOC100093631, RBMXL1, GATA3, CBX2, RBMX,
DNAJC9-AS1, LASP1NB, TRAF3IP2-AS1, KIF22, HDGFL2, CNIH2, FRS3, CDC25A, RBM15B, ZNF704, REXO1, TLN2, TPGS1, PBRM1, LOC390806, SLFNL1-AS1, ZNF195, UBE2O, CCDC92, FBXO5, SMARCAD1, TUBB2B, LOC338667, GPR137C, GAL3ST3,
STRIP1, SAP130, PIK3R1, LRP3, PCOLCE-AS1, LOC148709, FAXC, NUMA1, LOC100506679, ZNF286A, CDON, ARL8A, UBE2T, CDH24, BIRC5, HCFC1, ATP1A3, CRIPAK, IPO9, HNRNPA3P1, RECQL4, CREB1, C2orf81, TRAIP, MAPK8IP2,
NES, LUC7L, E2F1, CARMIL3, KCTD12, FAM161A, CENPO, PLK4, INSRR, SMC3, TSPAN18, SANBR, VANGL2, SPDYE1, ILF3, ST3GAL3, SLC26A10P, SNORD98, GNG4, MIR4292, RAP1GAP2, ZNF833P, LDB1, NARF-IT1, CEP170,
DNAH10, ING5, LOC100288123, CPT1C, EWSR1, PGAP1, KYAT3, ZKSCAN2, CAMSAP1, NAA16, SLC25A34, THAP7-AS1, KIAA1958, AGAP1, TLE5, PRPH, PCM1, EML6, ITGA9, PRR12, RNF220, SFPQ, SMARCA4, RAC3, NODAL,
GPRASP2, GRIK5, DRP2, EFR3B, ALYREF, DDX42, PTENP1, RBFOX3, PRRT2, ARMCX5-GPRASP2, MATR3, TTLL1, KIFC1, GPC2, NDRG4, ITGB3BP, NSG1, DCAF15, CSNK1G2, SLC18A2, MED16, SEPHS1, LINC01521, NAALAD2, NRXN2,
CNTLN, YLPM1, GNAS, UBE2D4, LOC439994, GEN1, ZNF532, MIR3934, MAZ, LINC01963, POMT2, LOC729088, SPC24, CPLX1, HMGB2, PRSS27, MANEAL, EMILIN1, TUT4, SHOX2, MIR573, AS3MT, FAM193A, STRADA, CEP162,
LOC100507071, MTMR4, RFC3, TLCD3B, ZBTB14, NCOA6, ALX3, NUP133, EFCAB7, ZNF37BP, JRK, RIMS3, GDI1, MSANTD3-TMEFF1, TTC21B, CATSPERQ, MPND, GNB3, CAVIN4, MIR5047, SNRNP200, ZNF48, NINL, LOC100130428, NISCH,
BRCA2, HDGFL3, KIF24, DIABLO, ADAMTS7, GTF3C2, ENDOG, TMEFF1, DLEU2L, CRYBB2P1, ASPSCR1, MMP24, TMEM198, MIR1909, THOP1, LHX4-AS1, BRSK1, DDX20, ZNF213-AS1, FOXK2, REEP2, ZNF785, DCLRE1B, CACNA2D2, CCNT2-AS1,
TMEM151B, LAMB2P1, ZGRF1, ZNF596, EFNB3, UPF3A, THSD1P1, EPC2, CHRNB2, PSPC1, YJU2, KCNH2, ABCA3, ARHGEF40, NRCAM, ACRV1, ADGRB2, LOC100505951, TTF2, CFAP20DC, C9orf72, TNKS, MIR4749, ICA1, CPAP,
RBM5, FGFBP3, DCTN1, DNAJB5, ZNF496, PABPC4, NUCLEOLIN, GPRIN1, TIMM23B, CENPU, ESCO2, HIVEP3, CRTC1, MIR621, TRIM24, FAM171A1, GTSE1, CASD1, DIRAS1, QRICH2, ZNF248, ARHGAP33, EPC1, ZSCAN9, MIDN,
RBM12, GPSM1, LOC100294033, ATAT1, EFNA2, AKT3, PNMA1, ZNF33A, ZNF77, DUSP8, STAB1, TICRR, TEN1, WDR20, FP6628, MYBL2, PTPRN, BORCS7, MAD2L1, PCNA, CC2D2B, ASPM, SNORD37, ZNF764, TTC28,
CACTIN, EPB41L5, FAM156A, GNAZ, ZCCHC3, SRRM2-AS1, MCF2L, CDK5RAP3, POLR3A, TMEM145, KNTC1, GIGYF1, MLLT10, PTOV1, SPRED2, SHF, CCNI, DHX30, LEPROTL1, LOC100507564, PCNA-AS1, SARM1, RPS15AP10, LOC440300, CACHD1,
GPR62, GPAM, TSPYL4, MVB12B, ZNF337, POGZ, LOC100506276, LINC00641, FBXL16, NRIP2, RABL6, STARD9, LOC100506124, PRR3, PTPN4, GLCCI1, LOC100129215, GTF3C2-AS1, NHEJ1, VASH2, NECTIN1, BRSK2, ADAM1A, NFYC-AS1, CLCN5,
FZR1, INTS7, CHKB-DT, ANKRD13B, SBK1, KCNAB3, MMD, NCOA2, SLC25A15, DPF1, GPR161, H1-10-AS1, MIR25, ADNP, CDKL5, EXOC4, SF1, GTF2I, MINDY4, RBM5-AS1, STX1B, ARAP3, LMNB2, PCDHB10, MIR1254-1,
BTBD2, HEATR6, KLHL25, MLH1, PTPN21, PXYLP1, FAM227A, PHF14, TNPO2, DHX9, MFSD11, KCTD15, IP6K2, FANCA, CNOT9, LOC642423, TMOD2, INCENP, MUTYH, SPC25, POMZP3, IGSF9, CSNK1E, SNIP1, MCM7,
IQCN, TCAF1, SEMA3F-AS1, DTX3, KLF12, ZBTB37, ATXN7L2, LSM7, EEF2, MAST2, BCL9, CACTIN-AS1, BRD3, CEP95, NAV1, MGC27345, LINC01000, ZNF142, CELSR2, ZNF250, OGFOD3, YBX1, SEC61A2, BRICD5, ACBD5,
PHF21A, RBM4B, DRD4, ZRANB1, LRRC40, H19, PATZ1, NUP85, GDAP1, GNRH1, CCNJ, SYNGAP1, SPEF1, RTL6, TRIM17, SEPTIN3, LOC344967, RBM10, TONSL, ZEB1, CSDE1, ZNF362, PKD1P1, CCDC181, ZNF653,
PKD1, TLK2, C21orf58, HNRNPUL2-BSCL2, NRF1, FAM20B, TET1, RAP2A, PPM1D, ENO2, WASH2P, DCTN6, BRD1, SBF2, ATF2, FOXM1, TTBK2, SRSF1, SNRK, SSBP3, SNX7, C14orf93, FAM168B, MAST1, PPM1E,
MAMDC4, PRKACB, CCDC136, RBM20, PLEKHA6, HEXD, DZANK1, CHN1, CRAMP1, ZFP69B, ALCAM, ANGEL2, PCIF1, PACC1, TMEM94, APBB1, GGT7, TBKBP1, NSMF, HTT, TP53BP1, ZFAND4, SMPD4, SEC22C, MARCKS,
SAFB, PRPF38A, RGS12, SF3A1, SETD1A, KLHL29, SEPT5-GP1BB, TMTC4, NTAQ1, ZNF333, TULP4, GTPBP1, SRRM5, PCSK4, RTKN2, SKIDA1, HNRNPD, FANCC, STAR, GPRASP3, PIDD1, MCC, ZC3H4, SPTAN1, SCAMP5,
SMARCB1, ZBTB8A, CBX8, DNALI1, ANKRD44, NKTR, MGC15705, MEAF6, ZNF784, FSD1L, TANC2, HNRNPA0, DHPS, INMT-MINDY4, DLG5-AS1, PTPN9, SMARCC1, MCM6, LOC100506486, TMED8, HMGB1, DNAJC6, IDS, NLGN3, BEND3,
ATP6V1B2, APLP1, MBTD1, SAP30, RAB11FIP4, PKMYT1, ZFHX2, ASIP, NDUFS5, DDX5, TMEM59L, SEPTIN5, CTPS1, DNM1, UBQLN4, POLR2J4, RFX1, LRRC37A4P, SLC68A1, PTBP2, LINC00265, WASF1, RHOBTB2, DCAF16, SCN8A,
CCP110, CEND1, PRKAR2B, LOC100133091, MAP1B, SS18L1, FSIP1, TPR, EXOC3L1, NREP, ACVR2B-AS1, FRMD4B, MSH2, ARHGEF11, BMPR1A, CDH4, NPIPA5, GOLGA2P7, CHAMP1, MIR1227, PCGF3, POGLUT2, SETDB1, HS6ST1, CSRNP2,
LOC100507373, C4orf46, NFATC4, PRDM10-DT, ZNF678, LIG1, TLE6, PUM2, NAPB, CCNF, PLEKHJ1, MTMR7, GNB2, RPRD2, POLE, BPTF, DTYMK, H1-10, ZBTB5, LRP8, ZRANB3, PDE2A, CLK2, ARID1B, B4GALNT4,
TCF3, ARHGAP19-SLIT1, ACVR1B, KIF1B, INTU, LOC100134368, DNAJC9, MGAT5B, SMG1P7, MDM4, IL17RD, B4GALNT1, RAPGEF4, ZNF853, KLHL42, RUFY3, VWCE, ZNF428, ANGPT2, FASN, FAM117B, RNF144A, SCARF2, KIFAP3, MIR4442,
MYEF2, RTN2, CENPV, RSPRY1, CYB5R5, RPAP1, MCM3, DDC, SMG7-AS1, IL17D, ANKRD36, ANKRD53, SETD9, TPGS2, NPIPA3, LOC100653061, PTPRE, POLR3D, TAF6L, GSE1, ZNF786, CDK5RAP2, ZNF280D, ARHGAP19, LOC90834,
KPNB1, SPAG9, RBM33, KHDRBS3, ANK2, AKAP6, STARD4-AS1, CCSAP, QDPR, HERC2P9, MCF2L2, TIMELESS, ZNF514, PDXP, CHRNA5, ZNF837, CCDC88A, PCBP4, ANKRD40, MYH15, CCDC138, DCST1, RSBN1, PDS5B, TSNAXIP1,
USP37, SRRM3, STMN1, LOC100288778, JPH3, TCF4, MAP3K12, TMEM18, TP53BP2, RETREG2, TBC1D16, TSPAN7, PAQR6, ARNT2, LINC01126, RIMKLA, RTEL1, VPS72, MIR1281, HNRNPR, FANCG, CAND2, PCBP1-AS1, RCOR3, JADE1,
CNOT7, TRIM37, NARF, TUBB2A, CELF6, FEN1, ORC1, XRCC2, RUNDC3A, GSTA4, ADAMTS13, CDKN2C, GNG13, ACTR3B, HNRNPA2B1, TP53TG5, UNC13A, TMEM151A, TP53I3, PIK3R3, NSD3, ARHGEF7, SNORD1A, HNRNPH3, RPEL1,
SYP, LHX4, TLE4, AUTS2, MIR1306, EP400, MIR4321, NAT14, ZNF414, LIX1L, SPRN, SPECC1L, PRH1, DGCR8, SETD4, RAG2, RPL23AP53, PGBD1, REV1, SECISBP2, HNRNPM, DCUN1D2, FANCI, TET3, KLHDC3,
AP2A2, CAMTA1, MIR3064, CCDC74A, DDR2, LANCL1, PI4KA, GNA11, CYTH1, NPIPA2, ZFP30, HIRIP3, TMEM121B, ZNF670-ZNF695, ADGRL1, NCAPH2, BAP1, LRP5L, PI4KAP1, PLCB4, PPP1R9B, NSD2, FBXL15, QRICH1, HSDL2-AS1,
MGA, MIR4745, CATSPERD, TEDC2, ABHD14A, STPG4, PARP6, INKA2, KIAA1143, BTF3L4, BAZ2B, KIAA1614, KDM4A, MIR1914, LRRC37A2, MSI1, MIR3917, JMJD1C, LOC100129148, POU6F1, MYADML2, ITFG2, ANKRD36B, DNMT1, ZNF74,
WRN, GNG5, CTCF, ZNF197, DNAJC27, RRM2, LOC150776, SLC25A53, STK11IP, YWHAQ, CCNT2, MAP1A, RASL10B, HDAC2, CTXN1, DYNLT2B, FSCN1, LOC728024, SNORA26, TMT1A, FARP1, THOC5, SEMA6C, LOC100133039, CAMK2N2,
TMX4, SPATA1, CLDN20, SESTD1, ATE1, H2AC20, CBX5, DNAAF9, GNRH2, MIR630, USP1, MAGI1, TREX1, CPSF6, HNRNPA1, RCBTB1, TSC22D1-AS1, SEPTIN7P2, BCL7A, C1orf50, MIR590, GTF2IRD2P1, WDR90, SPATA33, RPS6KL1,
CDCA8, AFG3L1P, KIAA1586, SEC24D, USP49, FLJ22184, IBA57, TDRD3, SOCS4, NUDT13, CLHC1, SFI1, TCEA2, ACMSD, TUBGCP3, ZDHHC17, PCBP1, CBS, CDCA5, C1D, PMF1, LAG3, SPTBN2, ZNF8, IRAK1BP1,
GAB2, ARL10, SH2D3C, ASB13, ELP6, ZSCAN12, HSD11B1L, PIN1, FLJ38717, PMF1-BGLAP, ARHGEF25, FAM184A, SSBP4, BRPF1, ERCC6L2, SMC1A, SNORA55, POLR1A, MSS51, SNORA1, H3-3A, CEP97, ZNF517, HSF2, ZFP69,
CREB5, FKBP7, SLC46A1, RBM26-AS1, PARP1, ZNF497, AGAP2, LSM4, ZNF236, ARMC2, LOC100507670, AMOTL1, PCMTD2, ZBED4, GCH1, ZC3H14, MIR4793, NOL12, SNORD94, AMH, MIR4517, SLC26A5, MIR637, MTF2, SGTA,
SRSF7, ZBTB39, SCML2, LOC100132287, ZNF3, GNRHR2, BAZ1B, WDR18, CPSF1, DYNLT2, SMARCA5-AS1, CDC45, SLC29A4, CDK19, WDR35, RASL11B, BSCL2, DLGAP3, TIMM13, RNPS1, BOLA3-DT, GPR162, USP42, MIR1279, DZIP3,
HMGXB4, CNNM2, AGPAT4, CHCHD3, HNRNPUL2, SLC5A6, GABPB1, SLC25A25, STARD7-AS1, LOC90784, ZMYM2, SNN, MTURN, PSRC1, ASPHD1, ZNF292, GRAMD4, HCN3, ZBTB34, GPR179, CNBD2, SLIT1, GPR135, TRIM33, SCG2,
RCOR2, SNORD62B, LOC100288069, DUT, LYG2, LINC01089, ZNF425, PRR14L, DPY19L3, DRC1, LYN, PRDM11, ANKDD1A, PIAS4, NME4, SMPD3, POP1, BUB1B, GREB1, OBSL1, ZNF512, EVL, SAC3D1, CTAGE7P, LOC100287944,
WDFY2, RGL1, UCP3, ZBTB40, WIZ, ADD1, ADAT3, LIMD2, ANO8, KNL1, ASXL1, CCDC157, CDHR2, TMC2, MCM2, NHLRC4, THAP9, DNASE1L2, SIN3A, STMP1, KATNAL1, CARF, LRRC45, NT5M, ULK2,
MORN3, FLVCR1, LRRC8C, ZNF688, CIBAR1, DYNC1I2, PHKA2-AS1, ZNF644, IGF2BP1, MIR636, SGCB, LOC100130027, POLD1, FBXW7, KLC1, STK36, NPB, MSH6, C6orf163, ZNF670, HYAL2, SNORD67, ATN1, ZC3H7B, PARG,
SNORD19, CYP2D7, ZDBF2, LOC100133331, SNORD20, SATB1, SYN1, ZNF821, MTA1, MTG1, EEFSEC, PBK, ODAD4, NBPF15, ETAA1, GLIDR, SMYD2, BCOR, LOC100130219, MIR4453, MARCHF8, TTYH3, N4BP2, CHD7, PRR19,
SHPRH, RAPGEF5, PAFAH1B3, ATG4B, ILF2, FAM76B, SNORD45A, FGD5-AS1, ZNF516, CREBBP, TMEM88, MIR3911, ERCC3, SNORA20, LOC100507424, SOX4, SMA4, ADAMTS4, UBAP2L, AAAS, RBM12B-AS1, WDR54, DMXL2, AMHR2, ZNF609,
ERMAP, ZNF300, RBM12B, EP300, STK32C, ANKRD23, CRELD1, KIF14, ACAP3, EXTL3, SLC71A1, FOXJ3, CKAP2, EPM2AIP1, SLC23A3, MIAT, RFX3, ACSBG2, CEP290, DHTKD1, CYP2D6, PPRC1, OBI1, AGAP6, SV2A,
CCT6A2P, AGAP3, GNRHR, CBFA2T2, MIR9-3HG, BMERB1, LOC100129534, SSX2IP, DHX57, GPM6B, FAM120A2P, SNORD97, LOC100507520, SLC25A29, RALY, OTULINL, MIR4258, ZNF775, URB2, DZIP1L, CCDC171, SH3PXD2A, RGS11, DIXDC1, ANO6,
CASTOR3P, ADGRA3, PTMA, CEP135, LOC100128361, YWHAG, SUV39H2, ADM5, FAM149B1, KMT2E, CCDC77, LOC100506504, ZNF672, ALMS1P1, ZNF852, SPTBN1, WDR19, FEM1A, LOC100131132, PAQR8, C18orf54, AGBL3, UTP14C, C20orf204, LRRC24,
H1-0, CDK5R1, HDAC6, USP35, GOLGA6L5P, PPP2R3C, INKA1, FAM86B3P, AKT1, CEP78, MTSS1, UCKL1, RAD51, LRGUK, NRSN2, MNT, DYDC2, CASP8AP2, XPC, ZNF213, ARID2, LRRC14, LUC7L2, ZFP14, GFOD3P,
HEY1, DALRD3, CFAP210, RNF122, FZD3, ASH2L, LSM14B, LOC646903, LOC100129931, KDM4A-AS1, DET1, TROAP, ORC6, REC8, LOC284009, TTN-AS1, TIAM1, PREPL, CNNM3-DT, CDC14A, KPNA2, ONECUT2, DDX12P, COX20, FAM131A,
ETV1, STXBP5L, PHF2, MIR4741, ZNF789, NPHP4, LOC401127, SLC24A5, LMTK1, C2orf92, MXRA7, SMARCD1, SUPT16H, NOLC1, UBAP2, VCP, PTCH2, PTEN, BIVM, KMT5C, MPIG6B, STXBP4, PHETA1, BRF1, PHOSPHO2,
DEPDC5, CKB, MYSM1, IFT81, PRRC2B, ARL16, GRIP2, RLIG1, VGF, ZNF687, SETD2, WFIKKN1, IGSF3, LRRC34, AP4B1, MIR939, INTS9, LCORL, TSSK4, HECTD4, DTD1, ATP6V1B1, RBM8A, RLF, P2RX6,
LINC00674, NUP188, FAM228B, FAM171A2, RFX7, LOC100129917, TBC1D14, RAPGEF2, LEO1, PACS2, UVSSA, CITED1, HNRNPA1P10, JMJD1C-AS1, MIR93, LOC554249, N4BP2L2-IT2, PPFIA3, LOC100294341, SLFNL1, IL15, SEPTIN11, CCDC57, PBLD, NPIPA1,
UNC119B, E2F3, TBC1D32, ZNF562, ZNF84, TRIB2, CRPPA, GPR155, DENND6B, CCT3, PIP5KL1, YPEL1, KDM4D, CZIB, NLGN2, POU2F1, KATNB1, TAS2R68P, MIR3618, NRM, CKAP2L, DDX59, SNORD55, NSL1, CEP41,
SYNE2, PPOX, DHRS4L1, CROCC, PAQR4, ANKRD36C, SNORD38B, SEPTIN6, ARL17A, GULP1, PIN4P1, HTR2B, CASKIN1, MYO1B, UHRF1, ZFYVE9, TAS2R20, SPEG, SCARNA27, LOC100506538, LOC100505716, ABAT, MFAP4, ANP32E, IFT88,
ZNF620, PSIP1, ZFP90

Low expression (11):
- GMDS (GDP-mannose 4,6-dehydratase)
- FOSB (FosB proto-oncogene, AP-1 transcription factor subunit)
- SGK3 (serum/glucocorticoid regulated kinase family member 3)
- NIPAL3 (NIPA like domain containing 3)
- STX3 (syntaxin 3)
- CHMP2B (charged multivesicular body protein 2B)
- NHSL1-AS1 (NHSL1 antisense RNA 1)
- STX7 (syntaxin 7)
- FUCA1 (alpha-L-fucosidase 1)
- RREB1 (ras responsive element binding protein 1)
- LOC100506985
